halcinonide
Homo sapiens, DSigDB

Evidence: PubChem bioassay activity

Targets (4):
- AR (androgen receptor): Potency 0.0032 uM
- CFTR (CF transmembrane conductance regulator)
- NFE2L2 (NFE2 like bZIP transcription factor 2): Potency 0.0082 uM; Potency 0.0116 uM
- NR3C1 (nuclear receptor subfamily 3 group C member 1): Potency 0.0018 uM; Ratio Potency (uM) 0.00196039 uM
